Organism: Homo sapiens
Source: ChEA3 tissue library, upper GI
Content: genes co-expressed with the factor in samples of this tissue

Co-expressed genes (300):
NAT1, RP3-522P13.1, RP11-548K12.2, RP11-101O6.2, RNASE1, TNF, CTC-563A5.4, CD300LB, ADGRG5, MRPS36P1, SCB-64M4.1, CCR5, TFEC, RP11-157G21.2, RPL13P2, FPR1, IL4I1, RP11-368M16.6, LTC4S, HSPA8P14, FOLR2, LYVE1, WDFY4, HHEX, RNF144B,
CTD-2290C23.2, SCN4B, GPR171, KPTN, EAF2, KLHDC7B, GPR183, RP11-297L17.6, P2RY14, VSIG4, SIGLEC7, ARHGAP25, IL15RA, HLA-DPB2, VMO1, BMS1P13, HPGDS, RP11-204K16.1, PLD4, TLR1, SLC46A3, GRB2, NCF1B, LPAR5, RP11-299J3.6,
AC008759.1, OVGP1, LAIR1, PLTP, CD86, STX11, FMNL1, KIF17, RNASE6, MS4A4A, PTAFR, IFI30, RABGGTA, RCSD1, CSF1R, DENND1A, CD36, RP11-196G11.1, THEMIS2, EVI2B, RASL10A, DSTNP1, TYROBP, MED26, GSAP,
DOK2, WFDC3, IL10RA, MRPL30, AATF, OR7A5, ARRB2, CXCR4, CPB2, HCST, NUP214, MBLAC1, ATP8B4, ITGB2, ATF5, BMF, RP11-668G10.2, LUZP1, MS4A6A, CREG1, CAMK2N2, PSTPIP1, RP11-229M1.2, IDH1, PLEK,
RP1-179N16.3, DPEP2, ALOXE3, FCER1G, DRG1, LY96, PRR14, HLA-DMA, CDH23, DPH6, AC007790.4, CCR1, HAAO, BCOR, RP11-120B7.1, PNP, RP11-429P3.2, RAP2B, PTPN6, GPD2, F13A1, RPP38, SEC23B, BMS1P11, RP4-576H24.4,
EEF1A1P15, CTC-518B2.8, MKRN2OS, RTEL1, SOX15, EPSTI1, SPMAP2, MS4A7, CORO1A, RP11-9J18.1, BAZ1A, TMEM185B, TBXAS1, RNF224, PPP4R3A, GTF2H4, FCGR1A, CST3, DAB2, PTMAP4, NCF4, DDIT4, CXCL16, PRUNE1, AC112497.1,
WAS, FYB1, RP11-632K20.2, URB2, CLPX, ENTPD6, C10orf105, PRDM9, TNFSF13, CYTH4, SCAMP4, MAPKAPK3, ANXA2R, ADAM3A, RP11-45M22.4, SNX18P7, BRAT1, AIF1, EMB, PPP1R3D, C1QB, OXGR1, BHLHE41, RPL7P12, RPL4P3,
LRRC70, CAP1P2, ENDOG, CCL4L2, MATCAP2, ZNF683, TNFRSF1B, C1QC, PGBDF, SEC16A, NPM1P34, FPGS, ZSWIM6, LMO2, MTCO1P42, RGS1, CYP2A6, NKX2-8, ALG12, AC009014.3, AC069282.6, PEX13, RP11-20I23.3, CICP3, ADGRB1,
LTBR, UHRF2, PCNPP5, WNT10B, CHCHD4P3, RP11-296P7.4, GMFG, AC125238.2, RP11-599B13.9, SERPINH1P1, GSTP1P1, TNFSF12, BMS1P9, AC008074.1, FERMT1, RETN, MTND6P2, COASY, NCF2, AC004951.5, AKR1B10P1, VDAC2P3, FGFBP2, RP4-539M6.18, RP5-1055C14.6,
RGS18, MARS1, VPS52, SLC46A2, THAP8, SPRR2G, RP11-392A14.9, ATP5MC1P6, BNIP3P4, RGS9BP, CD68, PMS2P3, POU2F2, PTPRE, SLC18A3, RELB, BX255923.2, CHTF8, HSPA2, ALOX12B, ZNF394, SPCS2P4, SLA, SRGN, CLNS1AP1,
PDZD4, RPL5P12, AC006539.3, TPI1P3, MRC1, CCDC51, TTC7A, KLC1, RPSAP8, PFAS, PXN, ABCD2, HNRNPF, ZC2HC1B, RP13-228J13.5, MCUR1, TCL1A, COPS3, SNX18P12, RP11-64D22.1, SPRR4, RP11-12A20.4, SIT1, HCK, PCDHA7,
CYP21A1P, FTH1P21, WIPI1, CD33, HCRTR2, GPR34, BNC1, FKBP1A, WIPF1, GAPDHP49, CYRIA, TNFRSF11A, RPSAP15, AMPD3, MBOAT7, RP11-397P13.6, SLC71A2, CBX3P9, TRIM47, RBM11, KRT27, RPL21P110, CDCA8, IER3, LINC02693

Transcription factor: ASCL2 (achaete-scute family bHLH transcription factor 2)
